Organism: Homo sapiens
Source: Harmonizome dataset DISEASES Text-mining Gene-Disease Association Evidence Scores
Set type: disease
Association: gene-disease associations from automated text-mining of biomedical literature
Measurement: association by text-mining

Genes (23):
- PAQR8 (progestin and adipoQ receptor family member 8)
- SCN1A (sodium voltage-gated channel alpha subunit 1)
- EFHC1 (EF-hand domain containing 1)
- SCN8A (sodium voltage-gated channel alpha subunit 8)
- NFU1 (NFU1 iron-sulfur cluster scaffold)
- SCN3A (sodium voltage-gated channel alpha subunit 3)
- CHRNB3 (cholinergic receptor nicotinic beta 3 subunit)
- CSTB (cystatin B)
- STX8 (syntaxin 8)
- PSAP (prosaposin)
- GABRB3 (gamma-aminobutyric acid type A receptor subunit beta3)
- ADGRV1 (adhesion G protein-coupled receptor V1)
- CDKL5 (cyclin dependent kinase like 5)
- MEF2C (myocyte enhancer factor 2C)
- EPM2A (EPM2A glucan phosphatase, laforin)
- NCR3 (natural cytotoxicity triggering receptor 3)
- GP1BA (glycoprotein Ib platelet subunit alpha)
- WWOX (WW domain containing oxidoreductase)
- SLC6A1 (solute carrier family 6 member 1)
- GALC (galactosylceramidase)
- SLC1A2 (solute carrier family 1 member 2)
- SCN2A (sodium voltage-gated channel alpha subunit 2)
- CP (ceruloplasmin)

Gene set: epilepsy with generalized tonic-clonic seizures
An adolescence-adult electroclinical syndrome starting in adolescence exhibiting generalized tonic-clonic seizures as the only seizure type. (Human Disease Ontology, DOID_7725)
